# oculodentodigital dysplasia

Organism: Xenopus tropicalis
Source: Alliance of Genome Resources disease annotations
Evidence codes: IEA electronic annotation

A syndrome characterized by craniofacial, neurologic, limb and ocular abnormalities.

Associated genes (1):
- gja1 (gap junction protein alpha 1): implicated via orthology, IEA based on GJA1 (Hsa), Gja1 (Mmu)

Identifier: DOID:0060291
Synonyms: oculo-dento-digital dysplasia; oculodentodigital syndrome; Oculo-Dento-Osseous Dysplasia; Oculodentoosseous Dysplasia; ODDD; ODD syndrome
Parent terms: is a syndactyly; is a syndrome; is a Congenital Foot Deformities; is a Eye Abnormalities; is a Craniofacial Abnormalities; is a Tooth Abnormalities
